# brush border membrane

Organism: Danio rerio
Source: Gene Ontology annotations
Aspect: cellular component
Evidence codes: IBA biological aspect of ancestor; ISS sequence or structural similarity

The portion of the plasma membrane surrounding the brush border.

Genes annotated directly (2):
- cybrd1 (cytochrome b reductase 1): is active in, IBA | located in, ISS
- slc60a2b (solute carrier family 60 member 2b): located in, ISS

Genes annotated directly: is active in, IBA (4):
- gna12b
- si:dkey-177p2.18 (si:dkey-177p2.18)
- slc3a1 (solute carrier family 3 member 1)
- slc6a19a.2 (solute carrier family 6 member 19a, tandem duplicate 2)

Identifier: GO:0031526
Parent terms: is a cell projection membrane; part of brush border; part of apical plasma membrane
